regulation of glycogen catabolic process
Sus scrofa, Gene Ontology annotations

Any process that modulates the frequency, rate or extent of the chemical reactions and pathways resulting in the breakdown of glycogen.

Identifier: GO:0005981
Synonyms: regulation of glycogen breakdown; regulation of glycogen catabolism; regulation of glycogen degradation; regulation of glycogenolysis
Parent terms: is a regulation of carbohydrate catabolic process; is a regulation of glycogen metabolic process
Regulates: regulates glycogen catabolic process
Child terms with annotated genes: negative regulation of glycogen catabolic process (1); positive regulation of glycogen catabolic process (1)
Aspect: biological process
Evidence codes: IEA electronic annotation

Genes annotated directly (1):
- PPP1R3B (protein phosphatase 1 regulatory subunit 3B): involved in, IEA

Further genes annotated to more specific terms (2):
INS, PHKA1
